# ubiquitin activating enzyme activity

Organism: Xenopus tropicalis
Source: Gene Ontology annotations
Aspect: molecular function
Evidence codes: IBA biological aspect of ancestor; IEA electronic annotation

Catalysis of the reaction: E1 + ubiquitin + ATP--> E1-ubiquitin + AMP + PPi, where the E1-ubiquitin linkage is a thioester bond between the C-terminal glycine of Ub and a sulfhydryl side group of an E1 cysteine residue. This is the first step in a cascade of reactions in which ubiquitin is ultimately added to a protein substrate.

Genes annotated directly (2):
- uba1 (ubiquitin like modifier activating enzyme 1): enables, IEA; IBA
- uba6 (ubiquitin-like modifier activating enzyme 6): enables, IBA

Identifier: GO:0004839
Parent terms: is a ubiquitin-like modifier activating enzyme activity
